# abnormality of the kidney

Organism: Homo sapiens
Source: Harmonizome dataset HPO Gene-Disease Associations
Set type: phenotype
Association: gene-phenotype associations by mapping disease genes to disease phenotypes
Measurement: association by data aggregation

An abnormality of the kidney. (Human Phenotype Ontology, HP_0000077)

Genes (679):
ARL6 ERBB3 AAGAB KCNJ10 PAFAH1B1 ZMPSTE24 WT1 PEX1 PIGN ENG CISD2 FMR1 DYNC2H1 SNAI2 PC SCNN1B UMOD C1QC FASTKD2 COMT CDKN1C RIPK4 FANCC MT-TS2 MT-TF
ERCC6 ALG1 AMMECR1 ATP6V1B1 ACP5 EPG5 AMER1 ESCO2 NEK8 MLH3 CYP27A1 ARID1A PIGA OFD1 CCBE1 TGM1 SLC3A1 ARVCF VANGL1 AQP2 TNFRSF1A SDHC IFT122 FANCD2 IRF5
COX6B1 WAS CASR GDF6 FBXL4 NRAS CTNNB1 MEFV PRTN3 CEP41 HIC1 BBS10 SLC37A4 PLCD1 LZTFL1 DHCR24 KCNAB2 TREX1 BSND AGTR1 PRDM16 PEX6 ITGA3 ZNF423 TSC2
FLCN LIPN SKIC3 CLIP2 DNASE1L3 STRADA CD151 TBX6 RAB40AL SMOC1 JAG1 FAM20A FERMT1 COL4A5 SERPINH1 TBX22 BBS4 CLCN5 ALG8 TSC1 FLNB SEMA3A HMBS OTX2 ABCD3
FANCF SLC34A1 DHCR7 CAMKMT DHODH DCC APOL1 KDM6A KIF1B BUB1B PIK3CA PKD1 DSE G6PC1 TMEM216 CTLA4 MLH1 CTNS PDSS2 LYZ NHERF1 PGAM2 PET100 TCTN2 EYA1
PIK3R1 TMCO1 IFT172 IL12RB2 COG6 NELFA COL4A4 KRT17 NOTCH2 SMARCA4 GLA TRAF3IP2 VHL MMACHC AHI1 AP2S1 CREBBP XDH RBM10 LETM1 PEX26 BMP4 SLC2A2 TRIM37 NOTCH3
SLX4 SLC6A19 BBS12 PCK2 FGF17 ETFB EP300 AGPAT2 HMOX1 PRKCD LRIG2 PGK1 MSH6 CD2AP CFI FN1 BRCA2 PQBP1 GBA1 FANCA CDC73 BRAF MYD88 CLEC7A RNF139
FANCG TMEM138 DCLRE1C PTPRJ ANTXR1 SIX6 PEX13 BSCL2 ARID1B B9D1 COL4A3 SLC6A20 IL17F CDKN1B HPSE2 EVC2 TACR3 DGKE FANCB EVC TMEM67 WNT5A HOXA13 NLRP3 IL23R
BMPER TFAP2A REN HRAS FGF10 HPRT1 BCS1L CASP10 APOE SOX11 PMS2 MITF WDR35 HPS1 PROK2 FAN1 PHGDH PRKCSH OGG1 HDAC8 BAZ1B PEX10 TTC8 NF1 DYNC2I2
TCTN3 PEX14 GDF3 GLI3 PMS1 AIP SLC12A1 TP53 WFS1 PTEN PRODH RPL26 DUSP6 PEX2 SNAP29 PEX3 PLG TTC21B CLDN19 STRA6 IFT80 SLC22A12 STAT4 IL7R CLCNKB
RPL11 ELN ROR2 TBX15 COX20 UQCC2 COX14 FOS PCK1 DIS3L2 RAB3GAP1 ROBO2 CAV1 HLA-DPB1 IL10 FOXC2 POU6F2 CSPP1 NPHP3 PTH1R HOXD13 SLITRK6 SETBP1 TBC1D20 ATP7A
PUF60 FOXF1 KRAS PTPN12 PHEX SC5D HMGA2 MRPS22 ACE CCN2 MMUT ANOS1 TBX3 CHRM3 C4A SMARCE1 CEP164 MT-ND1 GTF2I FANCE LRP2 SPRY4 FAT4 RMRP ARX
GABRD ATP6V0A4 SIX1 FGFR3 VPS33B LRP4 ATRX FGA CLDN16 PAX2 UFD1 MEOX1 GLIS2 ASXL1 COX10 PIEZO2 TMEM231 COL3A1 MT-TH SDHB BBS1 ALDOB FANCM ETFA IFT43
PDGFRB PPM1B GALNT3 LMX1B GSN XPNPEP3 YWHAE ETFDH SLC26A4 STK11 WNT3 TRIM32 SLC4A4 SLC5A2 RAD54B SEMA3E VDR ARMC5 PKD2 TGFBR2 CHD7 IQCB1 RNU4ATAC COQ2 PKHD1
GPC4 LCAT IFT140 SHANK3 C3 COL14A1 VIPAS39 PAX1 COQ8B RAG1 BBIP1 LAMB2 SLC36A2 GTF2IRD1 MT-TQ ASAH1 B3GNT1 SMAD4 WDPCP CEP83 LIMK1 MYH9 EBP MET AVP
ACVRL1 RECQL4 WIPF1 CD96 PTPN11 HLA-B ERCC8 FBN1 PIGL ELP1 IL17RD NBN ACSL4 CEP290 GPC3 INPP5E KCNJ5 RAB18 ADA2 KAT6B COQ6 SOX9 C1QB ANKS6 PEX11B
WDR19 FAH POMT1 APOA1 DKC1 WDR11 FRAS1 HOGA1 SMARCB1 RBM8A CACNA1D ABCA12 FLNA CCND2 NIPBL CEP57 AGT PEX19 SOX17 SCARB2 FGFR2 RARB RAF1 RRM2B IGHV4-34
TNXB CFH PMM2 INVS SFTPC BBS9 SOX10 PLCE1 FGF8 CCR6 SALL4 PGM3 SI PREPL PEX5 KCNE5 OCRL ACTN4 HESX1 GBE1 LHX1 MT-CO3 LTBP4 GNA11 ARHGDIA
MT-ND6 PALB2 B9D2 EHMT1 NPHP4 CHST14 STS LIG4 BBS5 UMPS ZIC3 RAB23 OCLN HYLS1 UBR1 ALMS1 LMNA HSPG2 RMND1 TBX1 LDHA SEC63 BBS7 SDCCAG8 C1R
SLC7A7 TMEM237 MT-ND4 HLA-DRB1 WNT4 SMC1A SOX3 RAD51C PIGT BCOR NPHS2 LMNB2 ITGA8 NPHS1 SKI YAP1 IFT27 PLP1 AKT1 FUZ MASP1 GDF2 SLC49A4 GATA3 KCNJ1
FLRT3 MT-TS1 IFIH1 KL PHYH SLC4A1 CARD9 FGF23 PYGM IL17RA KISS1R SPINK5 HSD17B4 FEZF1 KCNQ1OT1 LEMD3 IL2RG FAM20C SARS2 FAM111A MYO1E HBB MSH2 POR GRIP1
MT-CO1 FREM2 NEK1 TFE3 MT-TK HNF1B C1QA FH HDAC4 SLC12A3 FGFR1 TLR4 JAM3 G6PC3 COA5 PTPN22 SOX2 AXIN2 RET MT-TW ADAMTS13 SCNN1G MOCS2 HS6ST1 TMEM70
SBDS MT-CO2 THOC6 RAB3GAP2 WRN GRHPR BUB3 NIPAL4 PIK3R2 NAA10 RBBP8 SERPINA1 AKT3 WASHC5 RXFP2 FOXI1 GLIS3 SLC7A9 RPGRIP1 MKS1 NPHP1 TACO1 AGGF1 HIRA BAX
COL4A1 APC NSD2 SMC3 LRRFIP2 DYNC2I1 DNA2 KCTD1 CC2D2A PORCN FLII ACTG2 PTPRO BRIP1 ALOX12B BMPR1A B3GLCT GP1BB SRCAP CRTAP SHH PRCC PTCH1 SLC34A3 RPGRIP1L
EPCAM BBS2 PEX16 MUC1 SIX5 ABCC6 CLCNKA CYP24A1 CPT1A CP NOD2 RFC2 PEX7 MBTPS2 RAI1 DCHS1 APRT AVPR2 MCPH1 FGF20 PDGFRL NSDHL IGF2 RAG2 RAD21
CCNQ STAT1 AGXT SLC17A5 ALPL MNX1 CYP4F22 ERCC4 ARNT2 MT-TL1 INSL3 FNBP4 KANSL1 CFHR5 HGD KLLN MKKS H19 ADA SMARCAL1 INF2 LRP5 TBL2 NFIX FANCI
HNF1A MAFB PEX12 CPT2 MCC EIF2AK3 BUB1 LPIN2 ATP7B MT-TE PRPS1 TRPC6 MOCS1 LPIN1 SDHD NSD1 PROKR2 TP63 CA2 NSMF FANCL SF3B4 MT-ND5 TBC1D24 CHN1
SALL1 COL7A1 PDE6D KMT2D

Link: http://compbio.charite.de/hpoweb/showterm?id=HP:0000077
